establishment of pigment granule localization
Homo sapiens, Harmonizome dataset GO Biological Process Annotations 2015

The directed movement of a pigment granule to a specific location. (Gene Ontology, GO_0051905)

Link: http://amigo.geneontology.org/amigo/term/GO:0051905
Set type: biological process

Genes (25):
- ARL6 (ARF like GTPase 6)
- ASIP (agouti signaling protein)
- BBS2 (Bardet-Biedl syndrome 2)
- BBS4 (Bardet-Biedl syndrome 4)
- BBS5 (Bardet-Biedl syndrome 5)
- BBS7 (Bardet-Biedl syndrome 7)
- BLOC1S3 (biogenesis of lysosomal organelles complex 1 subunit 3)
- BLOC1S5 (biogenesis of lysosomal organelles complex 1 subunit 5)
- BLOC1S6 (biogenesis of lysosomal organelles complex 1 subunit 6)
- DCTN1 (dynactin subunit 1)
- DCTN2 (dynactin subunit 2)
- GPR143 (G protein-coupled receptor 143)
- MAP2K1 (mitogen-activated protein kinase kinase 1)
- MKKS (MKKS centrosomal shuttling protein)
- MREG (melanoregulin)
- MYO5A (myosin VA)
- MYO7A (myosin VIIA)
- RAB11A (RAB11A, member RAS oncogene family)
- RAB11B (RAB11B, member RAS oncogene family)
- RAB17 (RAB17, member RAS oncogene family)
- RAB1A (RAB1A, member RAS oncogene family)
- RAB25 (RAB25, member RAS oncogene family)
- RAB27A (RAB27A, member RAS oncogene family)
- RAB27B (RAB27B, member RAS oncogene family)
- SHROOM2 (shroom family member 2)
